Disease: spermatogenic failure 66
Species: Rattus norvegicus
Database: Rat Genome Database disease ontology annotations
Description: A spermatogenic failure characterized by total globozoospermia that has material basis in homozygous mutation in the ZPBP gene on chromosome 7p12.2.
Identifier: DOID:0070565
Synonyms: SPGF66; ZPBP-RELATED CONDITION
Parent terms: is a autosomal recessive disease; is a male infertility due to globozoospermia
Evidence codes: ISO sequence orthology

Genes annotated directly (1):
- Zpbp (zona pellucida binding protein): ISO from OMIM; ISO from ClinVar PMID:25741868
